# GDP-L-fucose salvage

Organism: Danio rerio
Source: Gene Ontology annotations
Aspect: biological process
Evidence codes: IBA biological aspect of ancestor; IEA electronic annotation

The formation of GDP-L-fucose from L-fucose, without de novo synthesis. L-fucose is phosphorylated by fucokinase and then converted by fucose-1-phosphate guanylyltransferase (EC:2.7.7.30).

Genes annotated directly (2):
- fcsk (fucose kinase): involved in, IEA
- fpgt (fucose-1-phosphate guanylyltransferase): involved in, IBA

Identifier: GO:0042352
Synonyms: GDP-L-fucose biosynthesis, salvage pathway; GDP-L-fucose biosynthetic process, salvage pathway
Parent terms: is a GDP-L-fucose biosynthetic process; is a metabolic compound salvage
